Organism: Homo sapiens
Source: Harmonizome dataset GeneSigDB Published Gene Signatures
Set type: PubMedID
Association: gene-PubMedID associations by PubMedID of publication reporting gene signature
Measurement: association by data aggregation

Genes (24):
PRKCD CCND1 SCAF11 NFKB1 PIK3CG STAT1 ADORA2B DUSP1 TNFAIP3 CREBBP TOLLIP IRAK2 DUSP6 IKBKE JAK2 FOSL1 TLR2 JAK3 JUN NFKBIA P2RX7 ETS2 NFATC1 FOSL2

Set: 18358739-Table1b
Study: PMID:18358739
Link: http://genesigdb.org/genesigdb/signaturedetail.jsp?signatureId=18358739-Table1b
